Organism: Mus musculus
Source: singleCellBase
Tissue: Small intestine

Markers, PMID 29144463 (1):
- Lgr5 (leucine rich repeat containing G protein coupled receptor 5)

Cell type: Pan-isc, Small intestine
Papers: A single-cell survey of the small intestinal epithelium
